Set: HAUS7
Species: Homo sapiens
Database: Enrichr library BioPlex 2017
Set type: proteins that physically interact with the named protein or belong to its complex
Resource: http://bioplex.hms.harvard.edu/

Genes (35):
- ACOX3 (acyl-CoA oxidase 3, pristanoyl)
- ALG11 (ALG11 alpha-1,2-mannosyltransferase)
- ALG14 (ALG14 UDP-N-acetylglucosaminyltransferase subunit)
- ARIH1 (ariadne RBR E3 ubiquitin protein ligase 1)
- B3GAT3 (beta-1,3-glucuronyltransferase 3)
- C6orf141 (chromosome 6 open reading frame 141)
- CDC16 (cell division cycle 16)
- CKAP4 (cytoskeleton associated protein 4)
- COMTD1 (catechol-O-methyltransferase domain containing 1)
- DNA2 (DNA replication helicase/nuclease 2)
- EPHA1 (EPH receptor A1)
- FKRP (fukutin related protein)
- GLCE (glucuronic acid epimerase)
- GOLIM4 (golgi integral membrane protein 4)
- GP1BB (glycoprotein Ib platelet subunit beta)
- GSTM1 (glutathione S-transferase mu 1)
- HAUS1 (HAUS augmin like complex subunit 1)
- HAUS2 (HAUS augmin like complex subunit 2)
- HAUS3 (HAUS augmin like complex subunit 3)
- HAUS4 (HAUS augmin like complex subunit 4)
- HAUS5 (HAUS augmin like complex subunit 5)
- HAUS6 (HAUS augmin like complex subunit 6)
- HAUS8 (HAUS augmin like complex subunit 8)
- IQCN (IQ motif containing N)
- LEMD2 (LEM domain nuclear envelope protein 2)
- LIPH (lipase H)
- MUL1 (mitochondrial E3 ubiquitin protein ligase 1)
- PNKD (PNKD metallo-beta-lactamase domain containing)
- SCCPDH (saccharopine dehydrogenase (putative))
- SLC27A2 (solute carrier family 27 member 2)
- SPDL1 (spindle apparatus coiled-coil protein 1)
- SPRYD7 (SPRY domain containing 7)
- TCEAL1 (transcription elongation factor A like 1)
- VTI1B (vesicle transport through interaction with t-SNAREs 1B)
- XXYLT1 (xyloside xylosyltransferase 1)
